Relations of Homo sapiens REM2 in curated interaction databases, through Pathway Commons

REM2 interacts with CYSRT1 (IntAct/BioGRID) [PMID 32296183]; KRTAP1-1 (IntAct/BioGRID) [PMID 32296183]; TINF2 (IntAct/BioGRID) [PMID 21044950].